Organism: Rattus norvegicus
Source: Gene Ontology annotations
Aspect: molecular function
Evidence codes: ISO sequence orthology; ISS sequence or structural similarity

Genes annotated directly (1):
- Slc52a2 (solute carrier family 52 member 2): enables, ISS; ISO

GO term: 4-hydroxybutyrate receptor activity
Combining with 4-hydroxybutyrte to initiate a change in cell activity.
Identifier: GO:0062124
Synonyms: gamma-hydroxybutyrate receptor activity
Parent terms: is a signaling receptor activity
